# increased protein phosphorylation during vegetative growth

Organism: Schizosaccharomyces pombe
Source: PomBase single-locus phenotype annotations

A cellular process phenotype observed in the vegetative growth phase of the life cycle in which the phosphorylation of one or more specific proteins occurs to a greater extent than normal.

Genes whose perturbation gives this phenotype (85):
- ago1 (argonaute): ago1-NT (partial_amino_acid_deletion, Overexpression, Western blot assay) PMID:17043360
- asf1 (histone H3-H4 chaperone Asf1): asf1-33 (amino_acid_mutation, Not assayed or wild type, Western blot assay) PMID:22291963
- atf1 (Atf-CREB family transcription factor Atf1): atf1delta (deletion, Western blot assay) PMID:15917811
- ccq1 (shelterin complex HEAT repeat subunit Ccq1): ccq1delta (deletion, Western blot assay) PMID:25330395
- cdc10 (DNA-binding transcription factor, MBF transcription factor complex subunit Cdc10): cdc10-V50 (amino_acid_mutation, Not assayed or wild type, Western blot assay) PMID:10559981
- cdc16 (two-component GAP Cdc16): cdc16-116 (amino_acid_mutation, Not assayed or wild type, Enzyme assay data) PMID:22419817
- cdc17 (ATP-dependent DNA replication ligase Cdc17): cdc17-K42 (amino_acid_mutation, Not assayed or wild type, Western blot assay) PMID:10559981
- cdc2 (cyclin-dependent protein kinase Cdk1/Cdc2): cdc2-3w (amino_acid_mutation, Not assayed or wild type, Western blot assay) PMID:37787465; cdc2-33 (amino_acid_mutation, Not assayed or wild type, Western blot assay) PMID:37787465
- cdc20 (DNA polymerase epsilon catalytic subunit Cdc20): cdc20-M10 (unknown, Not assayed or wild type, Western blot assay) PMID:10559981; cdc20-ts (unknown, Not assayed or wild type, Western blot assay) PMID:14739927
- cdc6 (DNA-directed DNA polymerase delta Cdc6): cdc6-ts (unknown, Not assayed or wild type, Western blot assay) PMID:14739927; cdc6-ts3 (amino_acid_mutation, Not assayed or wild type, Western blot assay) PMID:9135148; cdc6-23 (amino_acid_mutation, Not assayed or wild type, Western blot assay) PMID:10559981
- cdr1 (serine/threonine protein kinase (NIM1 family) Cdr1/Nim1): cdr1+ (wild_type, Overexpression, gel electrophoresis) PMID:8515818
- cds1 (replication checkpoint kinase cds1): cds1delta (deletion, Western blot assay) PMID:14585996
- cdt2 (WD repeat protein Cdt2): cdt2delta (deletion, Western blot assay) PMID:26890608
- chk1 (protein kinase Chk1): chk1+ (wild_type, Overexpression, Enzyme assay data) PMID:9034337
- ckk2 (calcium/calmodulin-dependent (CaMKK) protein kinase kinase Ckk2/Ppk34): ckk2+ (wild_type, Overexpression, Western blot assay) PMID:25639242
- clp1 (Cdc14 family protein phosphatase Clp1): clp1delta (deletion, gel electrophoresis) PMID:15911625
- cmk1 (calcium/calmodulin-dependent protein kinase Cmk1): cmk1+ (wild_type, Overexpression, Western blot assay) PMID:25081204
- csn1 (COP9/signalosome complex subunit Csn1): csn1delta (deletion, Western blot assay) PMID:26890608
- csn2 (COP9/signalosome complex subunit Csn2): csn2delta (deletion, Western blot assay) PMID:26890608
- ctp1 (CtIP family endonuclease): ctp1delta (deletion, Western blot assay) PMID:29622660
- cyr1 (adenylate cyclase): cyr1delta (deletion, Western blot assay) PMID:36112198; cyr1delta (deletion, Western blot assay) PMID:38598031
- dcd1 (deoxycytidylate deaminase): dcd1delta (deletion, Western blot assay) PMID:22927644
- ddb1 (protein Ddb1): ddb1delta (deletion, Western blot assay) PMID:26890608
- dis2 (type 1 serine/threonine-protein phosphatase catalytic subunit Dis2): dis2delta (deletion, Western blot assay) PMID:42613054
- dna2 (DNA replication endonuclease-helicase Dna2): dna2-L1097S (amino_acid_mutation, Not assayed or wild type, Western blot assay) PMID:22682245
- dnt1 (nucleolar protein Dnt1): dnt1delta (deletion, Western blot assay) PMID:24006256
- exo1 (exonuclease I Exo1): exo1delta (deletion, Western blot assay) PMID:23211746
- gtr1 (Gtr1/RagA G protein Gtr1): gtr1delta (deletion, Western blot assay) PMID:29199950; gtr1-Q61L (amino_acid_mutation, Not assayed or wild type, cell growth assay) PMID:22344254
- gtr2 (RagC/D GTPase Gtr2): gtr2delta (deletion, Western blot assay) PMID:29199950
- hsk1 (Dbf4(Dfp1)-dependent protein kinase Hsk1): hsk1-1312 (amino_acid_mutation, Not assayed or wild type, Western blot assay) PMID:11027263
- iml1 (GATOR1-SEACIT GTPase activating complex subunit Iml1): iml1delta (deletion, Western blot assay) PMID:29199950
- kin1 (MARK/PAR-1 kinase Kin1): kin1delta (deletion, Western blot assay) PMID:20624220
- ksg1 (serine/threonine protein kinase Ksg1): ksg1-as (amino_acid_mutation, Not assayed or wild type, high throughput used in manual assertion) PMID:39476757
- mas5 (DNAJ domain-containing protein Mas5): mas5delta (deletion, Western blot assay) PMID:33225241
- mcm4 (MCM DNA helicase complex subunit Mcm4): cdc21-M68 (unknown, Not assayed or wild type, Western blot assay) PMID:10559981; rid2-1 (nucleotide_mutation, Not assayed or wild type, Western blot assay) PMID:20799962
- mpr1 (histidine-containing response regulator phosphotransferase Mpr1): mpr1delta (deletion, Western blot assay) PMID:10749922
- nrm1 (protein nrm1): nrm1delta (deletion, Western blot assay) PMID:25533348
- orc1 (origin recognition complex subunit Orc1): rid1-1 (nucleotide_mutation, Not assayed or wild type, Western blot assay) PMID:20799962
- pab1 (serine/threonine protein phosphatase PP2A regulatory subunit B-55 Pab1): pab1delta (deletion, Western blot assay) PMID:28041796
- pck2 (protein kinase C Pck2): pck2+ (wild_type, Overexpression, Western blot assay) PMID:19037094; pck2delta (deletion, Western blot assay) PMID:9135147
- pek1 (MAP kinase kinase Pek1): pek1+ (wild_type, Overexpression, Western blot assay) PMID:10365961; pek1-DD (amino_acid_mutation, Not assayed or wild type, Western blot assay) PMID:12931193; pek1-DD (amino_acid_mutation, Not assayed or wild type, Western blot assay) PMID:10591634; 4 more
- php2 (CCAAT-binding factor complex subunit Php2): php2delta (deletion, Western blot assay) PMID:23832353
- pka1 (cAMP-dependent protein kinase catalytic subunit Pka1): pka1delta (deletion, Western blot assay) PMID:20075862; pka1delta (deletion, Western blot assay) PMID:11739717; pka1delta (deletion, Western blot assay) PMID:21879336; 2 more
- plb1 (lysophospholipase 1): plb1-98 (amino_acid_mutation, Not assayed or wild type, Western blot assay) PMID:38424265; plb1delta (deletion, Western blot assay) PMID:38424265
- pmp1 (dual-specificity MAP kinase phosphatase Pmp1): pmp1delta (deletion, Western blot assay) PMID:8943330; pmp1delta (deletion, Western blot assay) PMID:9427748
- pmt3 (small ubiquitin-like modifier pmt3): pmt3-KallR (amino_acid_mutation, Not assayed or wild type, Western blot assay) PMID:41330900; pmt3delta (deletion, Western blot assay) PMID:41330900
- pnk1 (DNA kinase/phosphatase Pnk1): pnk1delta (deletion, Western blot assay) PMID:28922417
- pol1 (DNA-directed DNA polymerase alpha catalytic subunit POL1): swi7-ts (unknown, Not assayed or wild type, Western blot assay) PMID:14739927; pol1-polalphats (unknown, Not assayed or wild type, Western blot assay) PMID:10559981; pol1-ts11 (amino_acid_mutation, Not assayed or wild type, Western blot assay) PMID:9693370; 1 more
- pom1 (DYRK family cell polarity protein kinase Pom1): pom1+ (wild_type, Overexpression, Western blot assay) PMID:20164182; pom1+ (wild_type, Overexpression, microscopy) PMID:19474789; pom1delta (deletion, Western blot assay) PMID:20164182
- pph3 (serine/threonine protein phosphatase): pph3delta (deletion, Electrophoretic mobility shift assay data) PMID:28438891; pph3delta (deletion, Western blot assay) PMID:31833215
- ppk18 (serine/threonine protein kinase Ppk18): ppk18-6A-PKA/S6K (amino_acid_mutation, Not assayed or wild type, Western blot assay) PMID:26776736; ppk18-2A-S6K (amino_acid_mutation, Not assayed or wild type, Western blot assay) PMID:26776736; ppk18-4A-PKA/S6K (amino_acid_mutation, Not assayed or wild type, Western blot assay) PMID:26776736
- psf3 (GINS complex subunit Psf3): psf3-1 (unknown, Not assayed or wild type, Western blot assay) PMID:21593208
- ptc1 (serine/threonine protein phosphatase PP2C catalytic subunit Ptc1): ptc1delta (deletion, Western blot assay) PMID:17881729
- ptc3 (protein phosphatase PP2C catalytic subunit Ptc3): ptc3delta (deletion, Western blot assay) PMID:17881729
- pyp1 (protein tyrosine phosphatase Pyp1): pyp1delta (deletion, Western blot assay) PMID:10233152; pyp1delta (deletion, Western blot assay) PMID:9321395; pyp1delta (deletion, Western blot assay) PMID:7501024; 3 more
- pyp2 (protein tyrosine phosphatase Pyp2): pyp2-T279D (amino_acid_mutation, Overexpression, Western blot assay) PMID:23690545; pyp2-S234A (amino_acid_mutation, Knockdown, Western blot assay) PMID:23690545; pyp2-S234E,T279D (amino_acid_mutation, Overexpression, Western blot assay) PMID:23690545; 1 more
- rad2 (FEN-1 endonuclease Rad2): rad2delta (deletion, Western blot assay) PMID:23211746
- rad24 (14-3-3 protein Rad24): rad24+ (wild_type, Overexpression, Western blot assay) PMID:9832516
- rad25 (14-3-3 protein Rad25): rad25+ (wild_type, Overexpression, Western blot assay) PMID:9832516
- rad60 (DNA repair protein, SUMO-related Rad60): rad60-S32,34A (amino_acid_mutation, Not assayed or wild type, Western blot assay) PMID:27398807
- rga4 (Rho-type GTPase-activating protein Rga4): rga4delta (deletion, Western blot assay) PMID:20164182
- rga7 (Rho-type GTPase-activating protein Rga7): rga7delta (deletion, Western blot assay) PMID:20164182
- rgf1 (RhoGEF family guanine nucleotide exchange factor Rgf1): rgf1+ (wild_type, Overexpression, Western blot assay) PMID:19037094
- rgf2 (RhoGEF for Rho1 Rgf2): rgf2+ (wild_type, Overexpression, Western blot assay) PMID:19037094
- rgf3 (RhoGEF for Rho1, Rgf3): rgf3+ (wild_type, Overexpression, Western blot assay) PMID:19037094
- rhb1 (Rheb GTPase Rhb1): rhb1-GS (amino_acid_mutation, Not assayed or wild type, Western blot assay) PMID:25639242
- rho1 (Rho family GTPase Rho1): rho1-596 (amino_acid_mutation, Not assayed or wild type, Western blot assay) PMID:23934882; rho1-G15V (amino_acid_mutation, Overexpression, Western blot assay) PMID:19037094
- rnc1 (RNA-binding protein Rnc1): rnc1delta (deletion, Western blot assay) PMID:12931193
- rst2 (DNA-binding transcription factor, glucose starvation sensing, Rst2): rst2-M3 (amino_acid_mutation, Not assayed or wild type, Western blot assay) PMID:11739717
- rtt109 (histone lysine acetyltransferase Rtt109): rtt109delta (deletion, Western blot assay) PMID:31260531
- ryh1 (Rab family GTPase Ryh1): ryh1-Q70L (amino_acid_mutation, Not assayed or wild type, Western blot assay) PMID:21035342
- sck2 (serine/threonine protein kinase S6K family Sck2): sck2+ (wild_type, Overexpression, Western blot assay) PMID:26776736
- srs2 (UvrD subfamily ATP-dependent DNA helicase): srs2delta (deletion, Western blot assay) PMID:19205745
- ssb1 (DNA replication factor A subunit Ssb1): rad11-D223Y (amino_acid_mutation, Not assayed or wild type, Western blot assay) PMID:26041456
- ssp2 (AMP-activated serine/threonine-protein kinase catalytic subunit Ssp2): ssp2delta (deletion, Western blot assay) PMID:25639242
- ssu72 (RNA polymerase II CTD phosphatase Ssu72): ssu72delta (deletion, Western blot assay) PMID:30796050
- taz1 (telomere length regulator): taz1delta (deletion, Western blot assay) PMID:23133674
- tor1 (TORC2 serine/threonine protein kinase Tor1): tor1-L2045D (amino_acid_mutation, Not assayed or wild type, Western blot assay) PMID:22645648
- tor2 (TORC1 serine/threonine protein kinase Tor2): tor2-51 (unknown, Not assayed or wild type, Western blot assay) PMID:28041796; tor2-51 (unknown, Not assayed or wild type, Western blot assay) PMID:26776736; tor2-ts10 (amino_acid_mutation, Not assayed or wild type, Western blot assay) PMID:29079657
- tpz1 (telomere-protecting protein): tpz1-Y439R,L445R (amino_acid_mutation, Not assayed or wild type, Western blot assay) PMID:25330395; tpz1-L449R (amino_acid_mutation, Not assayed or wild type, Western blot assay) PMID:25330395
- tsc2 (Rheb GAP, tuberin Tsc2): tsc2delta (deletion, Western blot assay) PMID:29199950; tsc2delta (deletion, Western blot assay) PMID:25639242
- win1 (MAP kinase kinase kinase Win1): win1(kinase-domain) (partial_amino_acid_deletion, Overexpression, Western blot assay) PMID:9693384
- wis1 (mitogen-activated protein kinase kinase Wis1): wis1-DD (amino_acid_mutation, Not assayed or wild type, Western blot assay) PMID:15917811; wis1-DD (amino_acid_mutation, Not assayed or wild type, Western blot assay) PMID:31477575; wis1-DD (amino_acid_mutation, Not assayed or wild type, Western blot assay) PMID:19417002; 2 more
- wis4 (MAP kinase kinase kinase Wis4): wis4-deltaN1-958 (partial_amino_acid_deletion, Overexpression, microscopy) PMID:9321395
- zfs1 (zinc finger protein): zfs1-6E (amino_acid_mutation, Not assayed or wild type, Western blot assay) PMID:29084823

Further genes annotated to more specific terms (27):
fkh1 ptc4 its3 mrc1 mei2 swi1 coq3 sty1 top3 ppk32 coq7 par1 cdc13 cdc22 ypt71 bhd1 mid1 fnp1 cyc1 fcp1 pin1 stt4 rad17 clr6 ppb1
tpx1 tel2

Identifier: FYPO:0001038
Parent terms: is a increased protein modification during vegetative growth; is a abnormal protein phosphorylation during vegetative growth; is a increased protein phosphorylation
Child terms with annotated genes: increased protein phosphorylation during cellular hyperosmotic response (1); increased protein phosphorylation during cellular response to DNA damage (2); increased protein phosphorylation during cellular response to hydroxyurea (7); increased protein phosphorylation during cellular response to heat (2); increased protein phosphorylation during mitotic prometaphase (1); increased protein phosphorylation during cellular response to oxidative stress (4); increased protein phosphorylation during mitotic G2 phase (3); increased protein phosphorylation during cellular response to hydrogen peroxide (7); increased protein phosphorylation during mitotic S phase (3); increased protein phosphorylation during mitotic G1 phase (1); increased protein phosphorylation during mitosis (6); increased protein phosphorylation during cellular response to rapamycin (2); increased phosphorylation of RNA polymerase II C-terminal domain serine 2 residues during vegetative growth (3); increased phosphorylation of RNA polymerase II C-terminal domain serine 5 residues during vegetative growth (1); increased protein phosphorylation during cellular response to brefeldin A (1); increased protein phosphorylation during cellular response to salt stress (7); increased phosphorylation of RNA polymerase II C-terminal domain threonine 4 residues during vegetative growth (1); increased protein phosphorylation during amino acid starvation (3)
